Organism: Homo sapiens
Source: Rat Genome Database disease ontology annotations
Evidence codes: EXP inferred from experiment

Genes annotated directly (2):
- CSF2 (colony stimulating factor 2): EXP from CTD PMID:14654953
- IL2 (interleukin 2): EXP from CTD PMID:14654953

Disease: Residual Neoplasm
Remnant of a tumor or cancer after primary, potentially curative therapy. (Dr. Daniel Masys, written communication)
Identifier: DOID:9003278
Synonyms: Minimal Residual Disease; Residual Cancer; Residual Tumor
Parent terms: is a Neoplastic Processes
